# Ulcerative colitis or Crohn's

Organism: Homo sapiens
Source: DisGeNET, all sources
Class: Disease or Syndrome

Score below 0.1, mostly text-mined (15):
CRP NOD2 CD14 ICAM1 IL18 MMP2 MMP3 CCL2 ST14 TFF1 TP53 DLG5 EBI3 NOD1 TLR9

UMLS: C3843756
